Compound: manoalide
Species: Homo sapiens
Database: DSigDB
Evidence: ChEMBL activity

Targets (1):
- DHX36 (DEAH-box helicase 36)
